Organism: Homo sapiens
Source: miEAA, miRTarBase mature

microRNAs (8):
hsa-miR-5196-3p, hsa-miR-6781-5p, hsa-miR-4793-5p, hsa-miR-128-2-5p, hsa-miR-6792-3p, hsa-miR-128-1-5p, hsa-miR-5695, hsa-miR-4691-5p

microRNA set: ASCL5
